# MXD4 (MAX dimerization protein 4)

Organism: Homo sapiens
Source: ChEA3 tissue library, upper GI
Content: genes co-expressed with the factor in samples of this tissue

Co-expressed genes (300):
GPR88, FAM86B2, RPSAP5, RP4-641G12.3, SYNGAP1, ZNF534, AC098614.1, KDM4B, RP11-123M21.2, CA5BP1, SNRPCP9, POU5F1P5, IRF4, PF4V1, RP11-15H20.2, AC007899.3, TPM3P4, RP11-680H20.1, CDC20P1, RPL39P18, GSTA9P, RPL7AP71, ABC7-42418200C9.1, RP11-298C3.2, AC023283.1,
RNF144A, HSPA8P16, AC021016.7, ZNF485, NFYAP1, CDH4, RP1-34B20.4, NAGA, C8orf58, RP11-544A12.5, STRN4, FAM174A, CTA-268H5.9, RP4-758J24.4, TMSB4XP2, TAF3, SMOC1, FAM229B, B3GNT8, CDH23, ZBTB10, TSPYL6, MAU2, NXF4, MTMR11,
ZSWIM4, CHRD, LMF1, AC005229.7, EPOR, XXBAC-B476C20.10, AC005251.3, RP11-301G23.1, MMP28, CTDP1, RP11-606M12.1, RPS27AP2, KAZALD1, RP11-120B7.1, PRAMEF1, TDRD6, EMILIN2, RPS7P4, HUS1B, BRINP1, PIGZ, PCDHB18P, SEMA3B, ANKZF1, DNASE1,
RP11-428P16.3, SOSTDC1, RP11-480N24.4, RPL37P2, AC009961.2, ELAC1, HERC4, TMCO6, DPH7, BMS1P10, NUTF2P6, RPL23AP43, EPS15, PITPNC1, PHB1P4, TBX18, EEF1E1-BLOC1S5, CH17-53B9.2, ENOPH1, RP11-529K1.3, SEPTIN7P6, STARD10, CNBD1, RP11-162A12.3, PLEKHG7,
CASD1, CTB-47B8.1, BKGD, RP11-4M23.4, ACER1, PDLIM3, IL17RC, RP11-851M3.1, CLEC4A, ACVRL1, P3H2, ADAMTS8, MRGPRF, IQCN, C1QTNF9, NR1H2, RP11-21G15.1, MTMR12, XYLT2, SMG8, TAPBPL, MYO7B, IGF1, FAM133CP, FGD5P1,
CTC-451P13.1, RP11-252I14.1, C8orf34, FBXL14, LAMB2, ABCA1, PER1, MYO1D, PHF14, RP11-69L16.5, UBA7, WDR24, RP11-462B18.1, CXCR5, DXO, HNF4G, NEFM, ADGRA2, CLK2, ACOX3, SLC52A2, TACC2, CDKN2C, RP11-178L8.4, ATP2A3,
RP11-958N24.1, RP11-333E13.2, PKD1, MEP1B, CD164, RP3-423B22.5, CTU1, RP11-163G10.2, GAB1, RPSAP8, GALNT17, ZNF135, BICDL2, ARHGAP15, RHOB, HECTD3, QARS, SCGB3A2, ETV6, RPL7P44, LLGL2, DNAAF5, ZHX1-C8orf76, GULOP, RP11-304F15.5,
RPS18P6, RP11-392O18.2, CTD-3141N22.1, RP11-692M12.5, IL9R, RPS10P14, LYPD8, PDE1B, AADAT, AC092638.1, RP1-161C16.1, ERBB2, RP11-365F18.3, TNRC18, ERN2, EPS8L3, RP11-63K6.4, ANKS4B, ACTA2, RPSAP44, GARIN1A, SUGP2, RP11-342F17.1, AARD, RP11-227H15.7,
DKKL1, IMPA2, TMTC2, GLDN, WDR83, AC092641.2, ARHGEF10L, SLC22A3, ENTPD2, AC240274.1, RP11-324H7.1, BMS1P15, KANK2, HADHB, IHO1, ZNF425, EEF1GP7, NKRF, TBX6, CLEC4M, TAGLN, RP11-6J24.3, ANKRD30BL, ABCC6, B4GALT3,
NELL1, TNFRSF14, ST6GAL2, DGKQ, SEC24B, SLC25A38, ACTG2, ARVCF, FAM20B, PDIA2, DEXI, ZNF575, FAM81A, KLF11, TRPC6, RP11-9D8.1, COLEC12, RBM33, CD300LG, GRID2IP, TREX2, ART3, TNRC6A, CALCB, CDX2,
MAP3K1, INSL6, TAF7, ZC3HC1, RP11-15E1.6, VLDLR, ABCB8, RAD17, RP11-106M7.4, ZNF219, RAB9A, RP11-317B17.3, POLR1G, VPS13A, TMEM259, PDF, CPSF1, CLEC12B, KIAA0513, MYO1A, ZNF75D, IL1RAP, ARL6IP5, RP11-437B10.1, AC009133.22,
FCGBP, CNOT12, MEN1, CAPN10, SOWAHA, ADD3, ABCG8, IER2, PLD6, RP11-216M21.1, LRIG1, GDF6, SCARA5, GS1-184P14.2, SLC9A1, EMSY, C4orf46, FBXL17, AC245100.1, MOGAT2, ARRB1, CTD-2073O6.1, RPL27AP5, MORN5, ZFHX3
